microRNA set: positive regulation of metanephric mesenchymal cell migration (GO:2000591)
Species: Homo sapiens
Database: miEAA, GO Annotations indirect mature

microRNAs (69):
- hsa-let-7a-5p
- hsa-let-7b-5p
- hsa-let-7c-5p
- hsa-let-7d-5p
- hsa-let-7e-5p
- hsa-let-7f-5p
- hsa-let-7g-5p
- hsa-let-7i-5p
- hsa-miR-106a-5p
- hsa-miR-106b-5p
- hsa-miR-143-3p
- hsa-miR-146b-3p
- hsa-miR-17-5p
- hsa-miR-184
- hsa-miR-1909-3p
- hsa-miR-20a-5p
- hsa-miR-20b-5p
- hsa-miR-26b-5p
- hsa-miR-29b-3p
- hsa-miR-3122
- hsa-miR-3125
- hsa-miR-3153
- hsa-miR-3179
- hsa-miR-3202
- hsa-miR-363-5p
- hsa-miR-3689d
- hsa-miR-3916
- hsa-miR-3927-3p
- hsa-miR-4436a
- hsa-miR-4451
- hsa-miR-4458
- hsa-miR-4500
- hsa-miR-4533
- hsa-miR-4640-5p
- hsa-miR-4716-3p
- hsa-miR-4726-5p
- hsa-miR-4747-5p
- hsa-miR-4770
- hsa-miR-488-3p
- hsa-miR-5000-3p
- hsa-miR-5196-5p
- hsa-miR-519a-3p
- hsa-miR-519b-3p
- hsa-miR-519c-3p
- hsa-miR-519d-3p
- hsa-miR-526b-3p
- hsa-miR-5681a
- hsa-miR-6079
- hsa-miR-6088
- hsa-miR-6132
- hsa-miR-625-5p
- hsa-miR-6722-3p
- hsa-miR-6730-5p
- hsa-miR-6733-5p
- hsa-miR-6739-5p
- hsa-miR-6745
- hsa-miR-6758-5p
- hsa-miR-6794-5p
- hsa-miR-6831-5p
- hsa-miR-6832-5p
- hsa-miR-6836-5p
- hsa-miR-6851-5p
- hsa-miR-6856-5p
- hsa-miR-6859-5p
- hsa-miR-6880-5p
- hsa-miR-6895-5p
- hsa-miR-7847-3p
- hsa-miR-93-5p
- hsa-miR-98-5p
